# NCR3LG1

Organism: Homo sapiens
Source: miEAA, miRTarBase mature

microRNAs (53):
- hsa-miR-6134
- hsa-miR-3613-5p
- hsa-miR-5087
- hsa-miR-4525
- hsa-miR-6893-5p
- hsa-miR-6840-3p
- hsa-miR-6880-5p
- hsa-miR-6823-3p
- hsa-miR-3714
- hsa-miR-4680-5p
- hsa-miR-665
- hsa-miR-7847-3p
- hsa-miR-6808-5p
- hsa-miR-9500
- hsa-miR-378a-5p
- hsa-miR-26b-3p
- hsa-miR-455-3p
- hsa-miR-622
- hsa-miR-1255b-5p
- hsa-miR-1255a
- hsa-miR-6749-3p
- hsa-miR-6851-5p
- hsa-miR-6887-5p
- hsa-miR-4635
- hsa-miR-6821-3p
- hsa-miR-7-5p
- hsa-miR-203b-3p
- hsa-miR-1909-3p
- hsa-miR-3689d
- hsa-miR-4763-3p
- hsa-miR-6891-3p
- hsa-miR-6795-5p
- hsa-miR-377-5p
- hsa-miR-8068
- hsa-miR-6798-5p
- hsa-miR-5187-5p
- hsa-miR-1207-5p
- hsa-miR-6875-5p
- hsa-miR-6834-5p
- hsa-miR-513b-5p
- hsa-miR-2114-3p
- hsa-miR-139-5p
- hsa-miR-5010-5p
- hsa-miR-7158-3p
- hsa-miR-6722-3p
- hsa-miR-6516-5p
- hsa-miR-548an
- hsa-miR-587
- hsa-miR-6790-3p
- hsa-miR-940
- hsa-miR-6086
- hsa-miR-3126-5p
- hsa-miR-6072
